# NFIA (nuclear factor I A)

Organism: Homo sapiens
Source: ChEA3 tissue library, upper GI
Content: genes co-expressed with the factor in samples of this tissue

Co-expressed genes (300):
ITM2A, LMO4, NRK, OGN, NKX6-1, FBN2, VCAN, ELN, PTN, FLRT2, RCAN2, GPC3, GDNF, DLC1, GPM6B, SPON2, PCDH7, ZFHX4, ATP1B2, EMP3, OLFML3, SGCD, FGF7, COL5A1, FBN1,
GAB1, GDF10, KCTD12, SPACA3, PEG3, NFIB, FIBIN, HSPA1B, FSTL1, NREP, LTBP4, PBX1, PRKN, AC060834.2, SPARC, MTRNR2L12, FNDC1, LAMA4, KCNN3, PTPRD, MARCKS, LRRC17, SESN3, MEST, SGCE,
PBX3, BCHE, MXRA5, NUPR1, TPBG, FBXL7, COPG2, INAFM1, PCDHB8, GOLGA8N, AC027612.6, KCNK3, LGALS1, DDR2, ZEB2, COL5A2, PID1, MMP21, CDH11, ARB2A, HIC1, FOXP1, VIM, MTCO1P25, PLAGL1,
SPATS2L, COL1A2, COL1A1, MMP16, RP11-344P13.3, OSR1, SETBP1, SEPTIN11, HSPE1, FAM114A1, GFRA1, LRRN4CL, GPX7, TSHZ1, SGCB, SPARCL1, FOXP2, CC2D2A, LUM, LRRN3, MARCKSL1P2, TSC22D1, COL6A1, TCF21, S1PR2,
COL3A1, ALG9, PDGFRB, PKDCC, CCDC8, FOXF1, FXYD6, ARID2, CCDC80, RP11-290L7.5, ANOS1, BCL11A, HTRA3, DNAJB4, ANTXR1, PRICKLE1, MDFIC, BMPR1A, PTCHD1, AC073065.3, AKAP12, ROR2, PLSCR4, PCDH18, HIF3A,
UQCC3, SOSTDC1, MEIS1, ADAMTS19, PIEZO2, CALD1, SERF2, ZNF579, FSIP1, MYO9A, SHISA3, ROMO1, DAB2, MAP7D3, GPALPP1, ZNF503, ISOC1, CNTLN, HLA-V, KCNA7, PDGFRA, RGL1, MBTD1, IQGAP2, EIF1AX,
CRYBB2P1, PDE5A, AC004019.10, TCF4, TTC28, COX7A1, SNX27, SYF2, AP5S1, POU6F1, USP49, RDX, PLPP3, COL14A1, AASS, RSPO3, RP11-165H4.2, GABRA2, ISLR, FAM171A1, CMB9-22P13.1, PEG10, PLA2G2D, DNAJC8, RAB23,
RNF150, CLMP, COLEC12, THBS2, PLAC9, RP11-814E24.1, CNKSR3, C22orf39, TCEAL9, S1PR3, BAMBI, FOXO3, CD226, LDB2, SLIT2, ZNF542P, KCNMB3, WTIP, CSRP2, LRRC4B, CALU, CELF2, SH3BGRL, ZNF493, RGMA,
PGPEP1, MMS22L, FOS, KRT26, FBLN5, IL31RA, FBLN1, SMIM30, HMGN5, CTD-3092A11.1, ZFAND2A, OSR2, WNT2B, COL21A1, FAM120C, EDNRA, MMP2, GULP1, HTATSF1, BTBD19, EMILIN1, FZD7, MTRNR2L11, STAMBPL1, RNF125,
MT-ATP6, PHF21A, GPR137, CYP27C1, LRRC58, ST13P5, MROH7, PRDM5, RUNX1T1, BEST1, FERMT2, AKAP19, FGFR1, FNTA, TENT5A, TRIM23, HOXA5, SERPINE2, QTMAN, HYPK, PLA2G7, SDC2, BOC, DECR1, TNFAIP6,
RAI14, MT-ATP8, ABCA10, ASPN, WHAMMP2, TMEM213, GGCX, NR2F2, RP11-455G16.1, NAP1L1, OR7A17, HSPE1P27, SNRPD1, DEK, ZGRF1, HOXB13, ROR1, NAALAD2, CDKN1C, RP11-478C6.6, DNMT3A, MIER1, CD180, SSBP2, NOVA1,
RPS15AP1, TGFBR3, ARMCX3, PREX2, ATP8A2P1, THY1, AC005776.1, RP11-208P4.1, TCF25, C1QTNF2, UTS2B, PHACTR2, HAPLN4, APPL1, TMEM119, PCDH9, ABI2, RNF130, JAM2, LRRCC1, HDX, COXFA4, GLT8D2, KCND2, RPS16
